# RP11-49C24.1

Organism: Homo sapiens
Source: miEAA, NPInter precursor

microRNAs (2):
hsa-mir-196a-2 hsa-mir-148b
